# Joubert syndrome 5

Organism: Xenopus laevis
Source: Alliance of Genome Resources disease annotations
Evidence codes: IEA electronic annotation

A Joubert syndrome that has material basis in mutation in the CEP290 gene on chromosome 12q21.

Associated genes (1):
- cep290.L (centrosomal protein 290 L homeolog): implicated via orthology, IEA based on CEP290 (Hsa)

Identifier: DOID:0111000
Synonyms: JBTS5
Parent terms: is a Joubert syndrome; is a ocular motility disease; is a kidney disease; is a Muscle Hypotonia
